METASTATIC COLORECTAL CANCER SURVIVAL IN TREATMENT WITH CHEMOTHERAPY PLUS BIOLOGICS
Homo sapiens, Enrichr library GWAS Catalog 2025

Set type: genes mapped to variants associated with a trait
Resource: https://www.ebi.ac.uk/gwas

Genes (9):
ANO9, AXIN1, HEY1, KCNS3, LMO3, MGST1, MSGN1, RDH14, STMN2
